Organism: Homo sapiens
Source: NetPath, ConsensusPathDB

Genes (26):
MAP2K6, GNAI2, GNA12, GNAO1, GNAI3, GNA11, LEP, RAF1, HRAS, GNA13, HSPA5, CGA, TSHB, IKBKB, GNAI1, MAP2K3, ATP1A1, MAPK3, SCRIB, GNAQ, CANX, IGF1R, CALR, TSHR, CREB1,
GNAS

Pathway: TSH
